Organism: Homo sapiens
Source: TFLink, small- and large-scale evidence

Targets (2):
- CDKN2A (cyclin dependent kinase inhibitor 2A)
- RB1 (RB transcriptional corepressor 1)

Transcription factor: RB1CC1 (RB1 inducible coiled-coil 1)
